Globozoospermia MP:0002686
Mus musculus, Enrichr library MGI Mammalian Phenotype Level 4 2024

Set type: genes associated with a phenotype
Resource: http://www.informatics.jax.org/

Genes (41):
- Acrbp (proacrosin binding protein)
- Akap9 (A kinase anchor protein 9)
- AU040320 (expressed sequence AU040320)
- Brd7 (bromodomain containing 7)
- Brwd1 (bromodomain and WD repeat domain containing 1)
- Cadm1 (cell adhesion molecule 1)
- Ccdc136 (coiled-coil domain containing 136)
- Csnk2a2 (casein kinase 2, alpha prime polypeptide)
- Cstf2t (cleavage stimulation factor, 3' pre-RNA subunit 2, tau)
- Dcaf17 (DDB1 and CUL4 associated factor 17)
- Dcun1d1 (defective in cullin neddylation 1 domain containing 1)
- Dpy19l2 (dpy-19 like 2)
- Fads2 (fatty acid desaturase 2)
- FAM209A
- Galnt3 (polypeptide N-acetylgalactosaminyltransferase 3)
- Gba2 (glucosidase beta 2)
- Gmcl1 (germ cell-less, spermatogenesis associated 1)
- Golga2 (golgin A2)
- Golga3 (golgin A3)
- Gopc (golgi associated PDZ and coiled-coil motif containing)
- Ing2 (inhibitor of growth family, member 2)
- Jam3 (junction adhesion molecule 3)
- Katnb1 (katanin p80 (WD40-containing) subunit B 1)
- Kcnj6 (potassium inwardly-rectifying channel, subfamily J, member 6)
- Kmt2e (lysine (K)-specific methyltransferase 2E)
- M1ap (meiosis 1 associated protein)
- Osbp2 (oxysterol binding protein 2)
- Pfn4 (profilin family, member 4)
- Pick1 (protein interacting with C kinase 1)
- Pla2g3 (phospholipase A2, group III)
- Pms2 (PMS1 homolog2, mismatch repair system component)
- Ppp1cc (protein phosphatase 1 catalytic subunit gamma)
- Septin12 (septin 12)
- Setx (senataxin)
- Sirt1 (sirtuin 1)
- Slc72a1 (solute carrier family 71 member 1)
- Slc9a8 (solute carrier family 9 (sodium/hydrogen exchanger), member 8)
- Smap2 (small ArfGAP 2)
- Spag4 (sperm associated antigen 4)
- Tdrd5 (tudor domain containing 5)
- Tmf1 (TATA element modulatory factor 1)
